Deoxycorticosterone acetate
Homo sapiens, DSigDB

Evidence: text mining of abstracts

Genes named with it (117):
- ACE (angiotensin I converting enzyme): PMID 22018598, 21069569, 21496164, 20634300, 21270815, 23387534
- ACHE (acetylcholinesterase (Yt blood group)): PMID 23252901, 23535158, 22261943, 24504626, 22507914
- ACKR5 (atypical chemokine receptor 5): PMID 21303454, 22200436, 21672105, 23389451, 21704311, 24646330
- ACR (acrosin): PMID 24344049, 21642336, 22122074, 21282296, 22554929, 23343383
- AGT (angiotensinogen): PMID 20040866, 23281427, 25009258, 23321401, 21126972, 24379186
- AKR1B1 (aldo-keto reductase family 1 member B): PMID 20859283, 20560974, 22184395, 24289901, 23319868, 21533748
- ALB (albumin): PMID 22217460, 23469787, 25002376, 24548442, 23483313, 23419247
- ARCN1 (archain 1 coat protein complex I subunit delta): PMID 23593211, 23519329, 23857694, 23259655, 22019328, 24433801
- ASPA (aspartoacylase): PMID 20864665, 21091923, 20039429, 24432670, 24041989, 23953554
- ASRGL1 (asparaginase and isoaspartyl peptidase 1): PMID 20067563, 20230577, 22042277, 22380460, 23358966, 23772308
- ATP8A2 (ATPase phospholipid transporting 8A2): PMID 22538841, 20813869, 23966951, 23397055, 19708690, 21933714
- AURKB (aurora kinase B): PMID 22786567, 22147991, 21700526, 21693768, 24777977, 23630204
- BBS9 (Bardet-Biedl syndrome 9): PMID 21839763, 21715433, 21112348, 22128746, 22446688
- BCL2 (BCL2 apoptosis regulator): PMID 23323219, 23171857, 20426939, 20368567, 22180248, 21319215
- BCL6 (BCL6 transcription repressor): PMID 22147991, 21700526, 20498406, 23335369, 24336156, 20048181
- BCR (BCR activator of RhoGEF and GTPase): PMID 21575363, 22215391, 24762995, 24319233, 22057509, 24200545
- BDNF-AS (BDNF antisense RNA): PMID 23172808, 20722975, 20722975, 23212569, 20538348
- BEST1 (bestrophin 1): PMID 22655511, 21170096, 21170096, 21392993, 22509280, 20661652
- BTG3 (BTG anti-proliferation factor 3): PMID 22875288, 21722606, 23213960, 21194803, 22026055, 20975641
- CASP3 (caspase 3): PMID 23600606, 23323219, 23486009, 20426939, 20017105, 21132272
- CCN2 (cellular communication network factor 2): PMID 22097344, 23108646, 21699635, 24566081, 19948880, 20410198
- CD19 (CD19 molecule): PMID 20098463, 24646330, 24487486, 21440734, 22389885
- CD34 (CD34 molecule): PMID 20084457, 20573992, 21729566, 22898273, 20663567, 20839428
- CD4 (CD4 molecule): PMID 21976399, 22510767, 22974923, 22885552, 23263505, 21262174
- CD8A (CD8 subunit alpha): PMID 24450839, 23095082, 22374655, 22205964, 22147972, 24010700
- CDKN2A (cyclin dependent kinase inhibitor 2A): PMID 22282267, 20435884, 20435884, 21504712, 21504712
- CDT1 (chromatin licensing and DNA replication factor 1): PMID 22296667, 21290342, 23267661, 21880209, 21880209, 20591651
- CEBPZ (CCAAT enhancer binding protein zeta): PMID 22407424, 21303452, 22969803, 21864039, 22781712, 23528313
- CNTN2 (contactin 2): PMID 24120464, 22287756, 24126362, 21844499, 22818017
- CPB1 (carboxypeptidase B1): PMID 23322723, 23322723, 21598279, 21598279, 21237269, 21237269
- CSF2 (colony stimulating factor 2): PMID 22050895, 22795387, 24799467, 24799467, 21210290, 22989339
- CSF3 (colony stimulating factor 3): PMID 21481618, 20498238, 22479278, 21729566, 23574119, 23578722
- CSH1 (chorionic somatomammotropin hormone 1): PMID 19254246, 23421989, 23858422, 20180942, 24849305
- CYCS (cytochrome c, somatic): PMID 22039268, 22984276, 22627726, 21749237, 23754238
- CYGB (cytoglobin): PMID 21271628, 23319868, 22975514, 21985170, 22301272, 22426093
- CYP17A1 (cytochrome P450 family 17 subfamily A member 1): PMID 22372727, 21985170, 22430753, 20841309, 22222232, 22451619
- CYP21A2 (cytochrome P450 family 21 subfamily A member 2): PMID 24423334, 24580729, 23445772, 20077078, 20077078, 20379352
- CYP2B6 (cytochrome P450 family 2 subfamily B member 6): PMID 24793632, 23188594, 22301272, 22426093, 23322723, 23804523
- CYP2C8 (cytochrome P450 family 2 subfamily C member 8): PMID 23064959, 20852048, 20852048, 24247665, 24247665, 24247665
- CYREN (cell cycle regulator of NHEJ): PMID 21737493, 22233857, 24897986, 21733570, 23407416, 22679320
- DDR2 (discoidin domain receptor tyrosine kinase 2): PMID 22035416, 23535158, 23331682, 21311328, 20704169, 20704169
- DECR1 (2,4-dienoyl-CoA reductase 1): PMID 22431579, 20852048, 21368743, 20448215, 23670300, 23201648
- DES (desmin): PMID 24672946, 23389451, 22326847, 23871990, 22941914
- EDN1 (endothelin 1): PMID 22786567, 22569294, 22569294, 20057489, 20057489, 23387534
- EFS (embryonal Fyn-associated substrate): PMID 23460351, 22548058, 24690100, 20830228, 23358966, 20498648
- EREG (epiregulin): PMID 20659916, 20482924, 21262031, 21569559, 21497534, 20091034
- EVA1C (eva-1 homolog C): PMID 23235354, 23235354, 24429827, 24429827, 23383138, 23429554
- F3 (coagulation factor III, tissue factor): PMID 22837802, 20536992, 22658166, 23207822, 21094842, 23610986
- F9 (coagulation factor IX): PMID 20536992, 21029789, 23207822, 23619106, 22288215, 24064903
- FN1 (fibronectin 1): PMID 22425183, 21163500, 20548261, 21792478, 23184075
- FOXP3 (forkhead box P3): PMID 24363761, 20040866, 22993227, 20667622, 20667622, 24177566
- GCK (glucokinase): PMID 21715086, 24526335, 21256546, 24021640, 24210085, 24606458
- GPX1 (glutathione peroxidase 1): PMID 23576423, 22046806, 22431579, 22386933, 22266490, 23752977
- HBB (hemoglobin subunit beta): PMID 21200036, 23303996, 20064082, 23281192, 20823278, 23882972
- HDAC2 (histone deacetylase 2): PMID 23421989, 23868068, 23948281, 23948281, 23948281
- HLP (hyperkeratosis lenticularis perstans): PMID 22476193, 22822591, 23498916, 22094953, 20040700
- IFNA1 (interferon alpha 1): PMID 22447883, 19946034, 24342979, 24900166, 22941914
- IFNA17 (interferon alpha 17): PMID 22885552, 22449628, 22873532, 23152654, 20565230
- IFNG (interferon gamma): PMID 19948880, 19948880, 21979989, 24878907, 20538348, 23646469
- IGLL1 (immunoglobulin lambda like polypeptide 1): PMID 23223243, 22377790, 23223700, 23075451, 24246340
- IGLL2P (immunoglobulin lambda like polypeptide 2, pseudogene): PMID 21446079, 20733135, 20116390, 22554929, 20382605, 22916233
- IGLL3P (immunoglobulin lambda like polypeptide 3, pseudogene): PMID 24677944, 24515813, 23901043, 22205840, 23013949
- IL10 (interleukin 10): PMID 20080912, 20080912, 22447883, 22700860, 24333338, 21276247
- IL2 (interleukin 2): PMID 24333338, 22549092, 21437440, 24975830, 21362251, 22119879
- IL27 (interleukin 27): PMID 22993227, 22993227, 24333338, 24313261, 24313261, 23884985
- IL2RA (interleukin 2 receptor subunit alpha): PMID 24476453, 20595929, 22447883, 22549092, 22898273, 21440734
- IL36G (interleukin 36 gamma): PMID 22961070, 23884985, 24366079, 24366079, 23871639
- IL4 (interleukin 4): PMID 24333338, 24975830, 21362251, 21833515, 20538348, 20538348
- IL5 (interleukin 5): PMID 21437440, 20568377, 22872024, 20817712, 20508050, 22794691
- IL6 (interleukin 6): PMID 20542963, 20542963, 22018182, 23695990, 19669669, 22685271
- INS (insulin): PMID 23794465, 22982936, 24961832, 20199368, 21635675, 21973241
- IRF4 (interferon regulatory factor 4): PMID 21700526, 23775019, 22175899, 23791544, 22213394, 22213394
- LDHA (lactate dehydrogenase A): PMID 23352640, 22800091, 22260323, 22733613, 24941984, 21663499
- MAPK3 (mitogen-activated protein kinase 3): PMID 21282254, 21282254, 21159843, 21300662, 19901158, 20852048
- MMP2 (matrix metallopeptidase 2): PMID 23108646, 20939987, 20939987, 22045122, 22045122
- MMP9 (matrix metallopeptidase 9): PMID 23108646, 24428529, 22642589, 22642589, 24880571
- MPO (myeloperoxidase): PMID 19639322, 20467229, 22131646, 20093349, 22641596, 22665707
- MTOR (mechanistic target of rapamycin kinase): PMID 23323219, 24691715, 23339165, 20970556, 20539272, 21851218
- MTR (5-methyltetrahydrofolate-homocysteine methyltransferase): PMID 24039924, 22547517, 22096624, 21419509, 24462295, 22419424
- MTX1 (metaxin 1): PMID 20211867, 22685274, 22685273, 23259652, 20659916, 20010625
- MYC (MYC proto-oncogene, bHLH transcription factor): PMID 22014048, 24931464, 20498406, 23335369, 19857547, 24506200
- NELFCD (negative elongation factor complex member C/D): PMID 23439503, 24177566, 24313261, 21437440, 23075451, 21362251
- NPHS1 (NPHS1 adhesion molecule, nephrin): PMID 21269948, 21052020, 23871990, 22207085, 21792478
- NR3C1 (nuclear receptor subfamily 3 group C member 1): PMID 22236730, 21642336, 23484893, 21112340, 21878659, 22159507
- NR3C2 (nuclear receptor subfamily 3 group C member 2): PMID 20171217, 21683725, 23220000, 20932876, 22074142, 22122074
- NUP214 (nucleoporin 214): PMID 22955227, 22860760, 22523651, 22982936, 20565370, 24507032
- OPTN (optineurin): PMID 22236730, 20568377, 24014829, 24698600, 22775568, 24697296
- P2RY2 (purinergic receptor P2Y2): PMID 20813869, 23966951, 23966951, 23966951, 21933714
- PITX1 (paired like homeodomain 1): PMID 21569559, 23192910, 22223706, 21497534, 23968502, 20497746
- PLCB4 (phospholipase C beta 4): PMID 20391423, 22955798, 23395584, 23548825, 22112525, 23069957
- PLXNA3 (plexin A3): PMID 24610673, 22122813, 22134838, 22427319, 22554929, 19708690
- PNPLA3 (patatin like domain 3, 1-acylglycerol-3-phosphate O-acyltransferase): PMID 21504484, 22268638, 22200436, 20398023, 21041278, 23089228
- POLD4 (DNA polymerase delta 4, accessory subunit): PMID 21300662, 20851181, 23108654, 22210049, 20837582
- POMC (proopiomelanocortin): PMID 22258333, 22114211, 20142368, 22916611, 23479142, 22922775
- PPARG (peroxisome proliferator activated receptor gamma): PMID 20088745, 22734071, 23742877, 22326847, 24880571
- PR@: PMID 20391423, 22526157, 24046251, 20496998, 21366694, 23184429
- PRDX2 (peroxiredoxin 2): PMID 22546724, 21806349, 22234679, 22922069, 20203687
- PTH (parathyroid hormone): PMID 20218181, 23238181, 21159843, 20634326, 22138076, 24246340
- PTPRC (protein tyrosine phosphatase receptor type C): PMID 22175899, 23791544, 22394191, 20663567, 23911702, 23911702
- RAPGEF5 (Rap guanine nucleotide exchange factor 5): PMID 22882667, 19254246, 21672105, 21722606, 24658197, 24490466
- RHO (rhodopsin): PMID 20735296, 22096624, 24601418, 23053769, 22270216, 22731855
- ROCK1 (Rho associated coiled-coil containing protein kinase 1): PMID 24363761, 19948880, 21330937, 21330937, 24489250
- SGCD (sarcoglycan delta): PMID 24638394, 22026055, 24638792, 24638383, 24638396, 24638363
- SHBG (sex hormone binding globulin): PMID 20472597, 24592301, 24427322, 22045122, 24309491
- SIL1 (SIL1 nucleotide exchange factor): PMID 24107135, 21250492, 20841309, 20841309, 23150709, 24765546
- SLC7A1 (solute carrier family 7 member 1): PMID 20374182, 20361156, 23321401, 24003974, 21391110, 23576423
- SMG1 (SMG1 nonsense mediated mRNA decay associated PI3K related kinase): PMID 22135380, 24152048, 23700065, 21395476, 25097053, 24687706
- SYNPO (synaptopodin): PMID 23486009, 23552865, 24119646, 22456060, 23871990
- THM (thymoma): PMID 21747143, 20166870, 21262174, 23282780, 21223762, 20421818
- TMED1 (transmembrane p24 trafficking protein 1): PMID 20539272, 22872024, 23591360, 24648050, 23630204, 21611103
- TNF (tumor necrosis factor): PMID 21346574, 21712686, 24585557, 23754789, 23394379, 19669669
- TP53 (tumor protein p53): PMID 21269671, 21290342, 20591651, 22955915, 22955915, 23982177
- TRAPPC9 (trafficking protein particle complex subunit 9): PMID 22374534, 20839993, 21378249, 22671929, 21092413, 21815185
- TYRP1 (tyrosinase related protein 1): PMID 23754188, 20305034, 22282267, 25022358, 21345295
- USO1 (USO1 vesicle transport factor): PMID 20661232, 24323392, 24662557, 24638363, 24268007
- VEGFA (vascular endothelial growth factor A): PMID 22967380, 22454414, 20142563, 20026801, 22326847, 22326847
- VWF (von Willebrand factor): PMID 22790661, 22326847, 20810553, 21499772, 24599441
